microRNA set: 5'-deoxynucleotidase activity (GO:0002953)
Species: Mus musculus
Database: miEAA, GO Annotations indirect mature

microRNAs (1):
mmu-miR-181a-5p
